cellular detoxification of cadmium ion
Nakaseomyces glabratus CBS 138, Gene Ontology annotations

Any process that reduces or removes the toxicity of cadmium cations in a cell. These include transport of cadmium cations away from sensitive areas and to compartments or complexes whose purpose is sequestration.

Identifier: GO:0098849
Parent terms: is a detoxification of cadmium ion; is a cellular detoxification of metal ion; part of cellular response to cadmium ion
Aspect: biological process
Evidence codes: IEA electronic annotation

Genes annotated directly (2):
- GSH2 (glutathione synthase): acts upstream of or within, IEA
- YCF1 (ATP-binding cassette glutathione S-conjugate transporter YCF1): acts upstream of or within, IEA
